GO term: eukaryotic 43S preinitiation complex
Species: Bos taurus
Database: Gene Ontology annotations
Description: A protein complex composed of the 40S ribosomal subunit plus eIF1, eIF1A, eIF3, eIF5, and eIF2-GTP-bound methionyl-initiator methionine tRNA.
Identifier: GO:0016282
Synonyms: eukaryotic 43S pre-initiation complex
Parent terms: is a cytosolic translation preinitiation complex
Aspect: cellular component
Evidence codes: IBA biological aspect of ancestor; IEA electronic annotation

Genes annotated directly (2):
- EIF3H (eukaryotic translation initiation factor 3 subunit H): part of, IBA; IEA
- EIF1 (eukaryotic translation initiation factor 1): part of, IBA; IEA

Genes annotated directly: part of, IEA (13):
DHX29, EIF3A, EIF3B, EIF3CL, EIF3D, EIF3E, EIF3F, EIF3G, EIF3I, EIF3J, EIF3K, EIF3L, EIF3M
